PPARG 20887899 CHIPSEQ 3T3L1PREADIPOCYTE MOUSE
Mus musculus (genes given as human orthologs), ChEA3, literature ChIP-seq library

Content: genes bound by the factor in one published ChIP-seq study

Putative targets (3034):
A1BG, A4GALT, AACS, AARS1, AARSD1, AATF, ABCA9, ABCB10, ABCB4, ABCC5, ABCD1, ABCD2, ABCD3, ABCG1, ABCG2, ABHD1, ABHD11, ABHD5, ABL1, ABLIM1, ABR, ABRAXAS1, ACACA, ACAD9, ACADM,
ACAP2, ACBD5, ACCS, ACE, ACE2, ACER2, ACO1, ACO2, ACOT1, ACOT2, ACOT7, ACOX1, ACP2, ACSBG1, ACSL1, ACSL5, ACTA1, ACTB, ACTG2, ACTL7B, ACTN4, ACTR1A, ACTR5, ACTRT3, ACVR1,
ACVR2A, ADAM17, ADAM21, ADAM23, ADAM30, ADAMTS15, ADAMTS2, ADAMTS7, ADAMTS8, ADAT2, ADCK2, ADCY10, ADCY5, ADCY6, ADCY7, ADCY8, ADCY9, ADCYAP1R1, ADD1, ADD3, ADGRE5, ADGRG1, ADGRG7, ADGRL3, ADH4,
ADH5, ADH7, ADHFE1, ADIPOQ, ADM, ADORA1, ADPRHL1, ADRA1D, ADRB1, ADRB2, ADRM1, AEBP2, AFAP1, AFAP1L2, AFF1, AFF3, AFG1L, AGA, AGFG1, AGK, AGMAT, AGPAT1, AGPAT3, AGPAT4, AGXT,
AHCYL1, AHCYL2, AHNAK, AIP, AIRE, AK2, AK5, AKAP6, AKR1D1, AKT1S1, AKT3, ALAD, ALAS2, ALCAM, ALDH18A1, ALDH1A2, ALDH1A3, ALDH1L1, ALDH3B1, ALDH3B2, ALDH9A1, ALG14, ALG9, ALKBH5, ALMS1,
ALOX5AP, ALOXE3, ALS2, AMDHD2, AMN1, AMOTL1, AMOTL2, ANAPC1, ANAPC10, ANAPC7, ANGPT1, ANGPT2, ANGPTL2, ANGPTL4, ANGPTL7, ANK1, ANK3, ANKEF1, ANKRD11, ANKRD13C, ANKRD17, ANKRD24, ANKRD28, ANKRD33, ANKRD34A,
ANKRD44, ANKRD50, ANKS1A, ANO6, ANTXR2, ANXA1, ANXA2, ANXA3, ANXA5, AOC3, AOX1, AP1AR, AP3S1, AP4M1, API5, APLF, APLP2, APOA1, APOBEC4, APOC2, APOOL, AQP7, ARCN1, ARF6, ARFGAP2,
ARG2, ARHGAP1, ARHGAP11A, ARHGAP12, ARHGAP21, ARHGAP23, ARHGAP24, ARHGAP25, ARHGAP26, ARHGAP27, ARHGAP29, ARHGAP40, ARHGAP5, ARHGAP9, ARHGEF10, ARHGEF18, ARHGEF28, ARID1A, ARID1B, ARID2, ARID5B, ARL2, ARL5C, ARMC6, ARMCX1,
ARNT2, ARPC4, ARPC5, ARPP19, ARRDC1, ARSB, ARSJ, ART3, ARTN, ASAP1, ASAP2, ASB15, ASCC2, ASCL4, ASF1B, ASNS, ASPNAT, ASPRV1, ASTN2, ASXL1, ATE1, ATF4, ATF7IP, ATG10, ATG2A,
ATG4C, ATG5, ATG7, ATL2, ATL3, ATOH8, ATP10A, ATP10B, ATP10D, ATP13A3, ATP1A4, ATP1B3, ATP4B, ATP5F1A, ATP5MC2, ATP5PO, ATP6V0A1, ATP6V0A4, ATP6V0E1, ATP6V1C1, ATP6V1E1, ATP6V1G3, ATP6V1H, ATP8B1, ATP8B2,
ATXN1, ATXN10, ATXN2, ATXN7L1, AUP1, AURKAIP1, AVEN, AXL, AZIN1, B3GLCT, B3GNT4, B3GNT9, B4GALNT3, B4GALT1, B9D1, BABAM2, BACE1, BACH1, BAG4, BAG6, BAHD1, BAMBI, BANP, BAZ1B, BBOX1,
BBX, BCAR1, BCAR3, BCAT2, BCKDHB, BCL11B, BCL2L1, BCL2L10, BCL2L11, BCL2L13, BCL6, BCL7B, BCL9, BCL9L, BCO2, BCOR, BCS1L, BDH1, BDP1, BECN1, BEND4, BHLHE40, BICC1, BICD1, BICD2,
BICRA, BID, BIN3, BIRC6, BLCAP, BLOC1S3, BLOC1S4, BLTP3A, BLTP3B, BMAL1, BMAL2, BMF, BMP2K, BMP7, BMP8A, BMPER, BNIP1, BNIP3, BOC, BOD1L1, BOLA1, BPGM, BRD4, BRD7, BRDT,
BRF2, BSCL2, BSDC1, BTBD16, BTD, BTG1, BTG2, BUB1B, BZW1, C1GALT1, C1QB, C1QTNF3, C1RL, C2CD2, CABP1, CABP4, CACNA1A, CACNA1C, CACNG7, CALD1, CALHM6, CALML3, CALU, CAMK1D, CAMK1G,
CAMK2D, CAMP, CAMSAP2, CAND1, CANX, CAP1, CAPG, CAPN3, CAPN8, CAPN9, CAPRIN1, CAPSL, CAPZA2, CARD10, CARF, CARHSP1, CARNS1, CARS1, CARS2, CASP8, CASP9, CASTOR2, CAT, CAV1, CAV2,
CAVIN1, CAVIN2, CAVIN3, CBFA2T2, CBLB, CBR1, CBX3, CBX4, CCBE1, CCDC122, CCDC124, CCDC18, CCDC28A, CCDC54, CCDC57, CCDC68, CCDC73, CCDC80, CCDC87, CCDC88A, CCDC91, CCDC97, CCL25, CCL26, CCN1,
CCN5, CCND2, CCNG2, CCNK, CCNL1, CCNL2, CCNT1, CCR7, CCT3, CCT5, CCT6A, CCT6B, CCT8, CD109, CD164, CD200, CD28, CD300E, CD36, CD37, CD47, CD68, CD69, CD80, CD81,
CD82, CD9, CD93, CDC27, CDC40, CDC42BPA, CDC42BPB, CDC42EP4, CDC50B, CDC5L, CDC7, CDCA3, CDCA5, CDCA7, CDCA7L, CDH11, CDH13, CDH18, CDH2, CDH26, CDH5, CDHR2, CDIPT, CDK1, CDK14,
CDK18, CDK19, CDK3, CDK8, CDKN1A, CDKN2A, CDKN2B, CDKN2C, CDT1, CDX1, CDX2, CEBPB, CEBPG, CELF1, CELF2, CELF5, CENPO, CENPP, CENPV, CEP120, CEP250, CEP95, CEPT1, CERS4, CERS6,
CERT1, CES4A, CFAP36, CFI, CFLAR, CFTR, CGGBP1, CGRRF1, CH25H, CHAD, CHAF1A, CHCHD3, CHCHD4, CHCHD5, CHD1, CHD9, CHIC2, CHID1, CHIT1, CHKA, CHMP5, CHPF2, CHST11, CHST12, CHST13,
CIBAR2, CIDEC, CILP2, CIRSR, CISH, CITED2, CIZ1, CKB, CKS1B, CLASP1, CLASP2, CLCA1, CLCA2, CLCN7, CLDN12, CLDN15, CLDN20, CLDN4, CLEC10A, CLEC11A, CLEC16A, CLEC2D, CLEC4F, CLIC5, CLIP2,
CLN8, CLP1, CLPP, CLPX, CLRN2, CLSTN3, CLXN, CMKLR1, CMTM4, CMTR1, CNBP, CNDP1, CNEP1R1, CNKSR3, CNNM2, CNOT12, CNOT8, CNOT9, CNST, CNTNAP2, COBLL1, COG2, COG4, COL12A1, COL15A1,
COL1A2, COL23A1, COL26A1, COL27A1, COL3A1, COL4A2, COL4A4, COL5A1, COL5A2, COL5A3, COL6A1, COL6A2, COMMD10, COMMD2, COMMD3, COMMD5, COMMD7, COMMD9, COP1, COPB1, COPS4, COPS6, COPS7B, COPS8, COQ10A,
COQ10B, COQ2, COQ3, COQ5, CORO1B, CORO2B, CORO6, COX11, COX19, COX20, COX8BP, COX8C, COXFA4, CPA2, CPA3, CPM, CPN1, CPN2, CPNE5, CPSF2, CPSF6, CPSF7, CPT1A, CPVL, CRADD,
CRBN, CRCP, CREB3L1, CREB3L2, CREBL2, CRELD1, CREM, CRIM1, CRIPT, CROT, CRTC2, CRY2, CRYAA, CRYBA4, CS, CSDC2, CSDE1, CSNK1E, CSNK1G2, CSNK2A2, CSRP1, CST3, CSTF2T, CSTF3, CTH,
CTLA4, CTNNB1, CTNNBL1, CTNND1, CTSB, CTSL, CTU1, CUL5, CUTC, CWC22, CWF19L1, CX3CL1, CXCL1, CXCL12, CXCL5, CXCL9, CXCR1, CXCR5, CYB561, CYB5A, CYB5R3, CYCS, CYLC2, CYP1B1, CYP26B1,
CYP2U1, CYYR1, D2HGDH, DAAM1, DAB2IP, DAPK1, DAPK3, DAXX, DBI, DBR1, DBT, DCLRE1B, DCP1A, DCP1B, DCTN6, DCUN1D5, DDAH1, DDHD2, DDI2, DDIT3, DDIT4, DDR2, DDX20, DDX28, DDX39A,
DDX42, DDX5, DENND10, DENND1B, DENND2A, DENND2B, DENND4B, DENND6B, DENR, DEPTOR, DERA, DERL1, DESI1, DFFA, DGAT2, DGCR6, DGKD, DGKE, DHCR7, DHODH, DHRS3, DHRS7, DHX15, DHX40, DHX8,
DIO3OS, DIPK1A, DIPK1B, DIRAS2, DIXDC1, DKK3, DLC1, DLD, DLG1, DLG2, DLX2, DMTN, DNAAF5, DNAJA2, DNAJA4, DNAJB12, DNAJB6, DNAJB7, DNAJC11, DNAJC15, DNAJC17, DNAJC19, DNAJC24, DNAJC5B, DNM3,
DNMT3A, DNTTIP1, DNTTIP2, DOCK5, DOCK8, DOCK9, DOHH, DOLPP1, DOT1L, DPAGT1, DPM1, DPP8, DPP9, DPY30, DPYSL4, DR1, DRAM2, DRC10, DRC3, DRC8, DSN1, DST, DTL, DTWD1, DTX3L,
DTX4, DUOX2, DUSP10, DUSP11, DUSP12, DUSP22, DUSP4, DUSP5, DUSP6, DYNC1LI1, DYNLRB1, DYNLT2, DYRK1A, DYRK2, DYSF, DYTN, E2F3, EARS2, EBF1, EBF2, ECE1, ECH1, ECI1, ECI2, EDAR,
EDC4, EDEM1, EDN2, EDNRA, EEA1, EEF1AKMT2, EEF1E1, EEF1G, EEF2, EEF2K, EEIG2, EFCAB7, EFEMP1, EFEMP2, EFNA5, EFNB2, EGFL7, EGLN3, EGR1, EHD1, EHHADH, EI24, EIF1, EIF1B, EIF2AK1,
EIF2B3, EIF2B5, EIF3A, EIF3F, EIF4E2, EIF4E3, EIF4EBP1, EIF4ENIF1, EIF4G1, EIF4H, EIF5B, ELK4, ELL, ELMO2, ELMOD3, ELOC, ELOVL5, ELOVL6, EMC2, EMC4, EMC6, EMG1, EMILIN1, EML6, ENC1,
ENDOD1, ENO1, ENO2, ENOX1, ENTPD5, ENTREP1, ENY2, EPB41L3, EPB41L4A, EPGN, EPHA6, EPHX1, EPN2, EPS8, EPSTI1, ERC1, ERC2, ERCC4, ERCC5, ERF, ERGIC1, ERLIN1, ERLIN2, ERP29, ERRFI1,
ESM1, ESYT1, ETFA, ETNK1, ETS1, ETV3, ETV6, EVX1, EXOC4, EXOC6B, F11R, F3, FA2H, FABP3, FABP4, FABP5, FADS1, FADS2, FADS3, FAM107B, FAM110B, FAM110C, FAM117A, FAM120A, FAM120B,
FAM133B, FAM13A, FAM151A, FAM180A, FAM181B, FAM20B, FAM20C, FAM43A, FAM50B, FAM53A, FAM53B, FAM76A, FAM89A, FANK1, FAR2, FARP1, FAT3, FAT4, FBLN2, FBN2, FBP1, FBXL14, FBXL15, FBXL17, FBXL18,
FBXO11, FBXO16, FBXO21, FBXO36, FBXO4, FBXO42, FBXO45, FBXO7, FBXW2, FBXW8, FBXW9, FCF1, FCGRT, FDX1, FEM1A, FERMT1, FFAR4, FGD6, FGF1, FGF10, FGF2, FGFR1, FGFR2, FGGY, FGL1,
FHIP2A, FHL2, FIGN, FIGNL1, FILIP1L, FKBP10, FKBP1A, FKBP5, FKBPL, FKRP, FLOT2, FLRT3, FMC1, FMNL2, FMOD, FNBP4, FNDC3A, FNDC3B, FNDC7, FNDC8, FNIP1, FNTB, FOLR1, FOS, FOSL1,
FOSL2, FOXD1, FOXJ2, FOXJ3, FOXN2, FOXO1, FOXP1, FOXS1, FPR1, FRAT1, FRG1, FRMD4A, FRMD4B, FRMD6, FRMD8, FSCN1, FST, FSTL1, FSTL4, FTH1, FTSJ1, FUBP1, FUNDC2, FUT8, FXN,
FYTTD1, FZD1, FZD2, FZD4, FZD7, G0S2, G6PC1, GABARAPL1, GABRG3, GADD45A, GADD45G, GAK, GALE, GALK2, GALNS, GALNT12, GALNT13, GALNT18, GALNT2, GALNT6, GALNT9, GANAB, GANC, GAP43, GAPT,
GARIN1A, GARS1, GART, GAS1, GASK1B, GATA6, GATB, GBP2, GBP3, GBP5, GBX1, GCGR, GCHFR, GCLM, GCNT2, GCSH, GDA, GDF5, GDPD2, GEMIN2, GET1, GFOD1, GFPT1, GGCT, GGTA1P,
GHITM, GIN1, GINS1, GINS3, GINS4, GIT2, GLCCI1, GLG1, GLI2, GLIPR2, GLIS3, GLRX, GLRX5, GLS2, GLTP, GMCL1, GMDS, GMPR, GMPS, GNA14, GNAQ, GNAS, GNAT3, GNE, GNL1,
GNPAT, GNPTAB, GOLGA4, GORAB, GOSR1, GOT1, GPAM, GPAT3, GPATCH2, GPC6, GPD1, GPD2, GPM6A, GPR146, GPR156, GPR61, GPR88, GPRC5B, GPX1, GPX4, GRAMD1A, GRAMD1B, GRAMD4, GRB2, GRHL1,
GRHPR, GRIN2B, GRK4, GRK5, GRK6, GRM4, GRN, GRPEL1, GRXCR2, GSDMC, GSDME, GSE1, GSN, GSR, GSTA4, GSTO1, GSTT2, GSX2, GTF2A1, GTF2B, GTF2F1, GTF2H4, GTF2IRD1, GTF3C3, GTF3C5,
GTPBP1, GUCY1B2, GUCY2GP, GUF1, H1-8, H2BC12, H2BC13, H3-3B, H3C6, H6PD, HAAO, HACD2, HACD4, HACE1, HACL1, HACL2, HADH, HAS2-AS1, HAT1, HAUS1, HCAR2, HCFC1, HCFC1R1, HCLS1, HCRT,
HDAC4, HDAC8, HDDC2, HDGF, HDHD3, HDHD5, HEATR5A, HECA, HECTD2, HEG1, HELB, HELLS, HELT, HEMK2, HERC2, HES1, HES7, HEXA, HEXD, HEXIM1, HEXIM2, HEY2, HHIPL1, HIBADH, HIC1,
HIF1A, HIPK2, HIRA, HIVEP1, HIVEP2, HIVEP3, HK2, HLX, HMG20A, HMGB1, HMGN5, HMOX1, HNRNPA0, HNRNPA2B1, HNRNPA3, HNRNPD, HNRNPL, HNRNPLL, HNRNPU, HOOK3, HOXA1, HOXA2, HOXA6, HOXA7, HOXC8,
HPGD, HPRT1, HPSE2, HRCT1, HRH2, HRK, HSD17B10, HSD17B12, HSD17B13, HSDL2, HSPA12A, HSPA13, HSPA4L, HSPA5, HSPA9, HSPB8, HSPD1, HSPG2, HSPH1, HTR7, HTRA3, HUS1B, HYAL2, HYCC1, ICE2,
ID1, ID3, ID4, IDE, IDI1, IDO2, IER2, IFFO1, IFITM2, IFNA13, IFNAR1, IFNG, IFRD1, IFT140, IFT22, IFT27, IFT38, IFT54, IFT56, IGBP1, IGF1, IGF2BP2, IGF2BP3, IGFBP4, IGFBP7,
IGSF10, IL17F, IL17RC, IL2RA, IMMP1L, IMMP2L, IMMT, IMPA1, IMPG2, INA, INCENP, ING3, ING4, INHBA, INHBB, INMT, INO80C, INSIG1, INSR, INTS12, INTS4, INTS7, INVS, IPO5, IPPK,
IQSEC1, IRAK1BP1, IRAK2, IRF2, IRF2BP2, IRF4, IRGM, IRGQ, IRS1, IRS2, IRX3, ISCU, ITGA3, ITGA7, ITGAE, ITGB2, ITIH5, ITM2B, ITPK1, ITPR1, ITSN1, JADE1, JADE2, JAG1, JAGN1,
JAK3, JAKMIP3, JARID2, JAZF1, JKAMP, JMJD4, JUN, JUNB, KALRN, KAT14, KAT2B, KATNAL1, KAZALD1, KBTBD11, KBTBD12, KBTBD8, KCMF1, KCNA7, KCNC2, KCNE2, KCNK15, KCNK16, KCNK3, KCNK6, KCNN1,
KCNQ1OT1, KCNQ4, KCTD10, KCTD12, KCTD2, KCTD20, KCTD7, KDM3A, KDM4A, KDM5A, KDM5B, KDM5C, KDM7A, KDR, KGD4, KIF13A, KIF13B, KIF16B, KIF18A, KIF1A, KIF21A, KIF3C, KIF5C, KIFC3, KIZ,
KLB, KLF11, KLF13, KLF14, KLF15, KLF2, KLF3, KLF4, KLF6, KLF7, KLF9, KLHDC10, KLHDC7A, KLHL2, KLHL25, KLHL42, KLHL5, KLHL8, KMT2E, KPNA3, KRAS, KRT36, KRT79, KRT8, KRT80,
KRTAP11-1, KSR1, KYAT3, L3MBTL1, LACTB2, LAMA2, LAMA4, LAMC2, LAMTOR5, LAPTM4A, LARGE1, LARP1, LARP4B, LARP7, LASP1, LAX1, LBR, LCA5L, LCK, LCLAT1, LCOR, LCORL, LDB3, LDHA, LDLRAP1,
LEF1, LEKR1, LENEP, LEO1, LGR4, LHFPL2, LHFPL6, LHX2, LHX8, LIM2, LIMS2, LIN52, LIN7A, LIN9, LIPA, LIPE, LITAF, LMAN2L, LMBRD1, LMLN, LMNA, LMO4, LMTK1, LNPEP, LNX1,
LONRF2, LOXL1, LPGAT1, LPIN1, LPIN3, LPL, LPP, LPXN, LRCH3, LRIG1, LRIG2, LRP5, LRRC27, LRRC36, LRRC39, LRRC4, LRRC59, LRRC8D, LRRFIP1, LRRIQ3, LRRK1, LRRK2, LRRN4, LSM14A, LSM2,
LSM3, LSM6, LTBP2, LTBP3, LTC4S, LUC7L, LUC7L2, LY6E, LY75, LY86, LYPD1, LYPD6B, LYPLA1, LYRM1, LYST, LZTS2, MAB21L1, MACO1, MAD1L1, MAF, MAFF, MAGI1, MAGI3, MALT1, MAML2,
MAN1C1, MAN2A1, MANSC1, MAP3K1, MAP3K11, MAP3K14, MAP3K4, MAP3K8, MAP4K3, MAP4K4, MAPK14, MAPK6, MAPK8, MAPK8IP1, MAPKAPK2, MAPRE1, MAPRE3, MARCKS, MARK2, MARVELD1, MAS1, MASP1, MAST1, MAST4, MAT2A,
MATN2, MBLAC1, MBNL1, MBNL2, MBOAT1, MBP, MBTD1, MC2R, MC3R, MCF2L, MCL1, MCPH1, MCRIP2, MCTS2, MDC1, MDFIC, MDH1, MDM2, MECOM, MED11, MED13L, MED27, MED4, MED8, MEF2D,
MEGF9, MEIS2, MEMO1, MESP1, MET, METRNL, METTL9, MEX3A, MGAT1, MGAT4B, MGAT5, MGLL, MGRN1, MGST3, MICAL3, MID1, MIDN, MINDY4, MINK1, MINPP1, MIPOL1, MIR1-2, MIR100, MIR129-1, MIR129-2,
MIR139, MIR145, MIR148A, MIR184, MIR192, MIR204, MIR21, MIR22, MIR222, MIR23A, MIR26B, MIR30A, MIR30B, MIR31, MIR324, MIR410, MIR568, MIR582, MIR598, MIR760, MIR802, MITD1, MKLN1, MLANA, MLPH,
MLXIP, MLXIPL, MMADHC, MMD, MMD2, MME, MMP19, MMP28, MN1, MNAT1, MND1, MNT, MOB1A, MOB1B, MOB3A, MOCS1, MOCS3, MOGAT1, MORC3, MOSPD3, MPC1, MPC2, MPDZ, MPG, MPHOSPH9,
MPP2, MPP7, MPRIP, MPST, MRAP, MRM1, MRM2, MROH2A, MRPL1, MRPL11, MRPL16, MRPL21, MRPL30, MRPL33, MRPL34, MRPL39, MRPL43, MRPL46, MRPL53, MRPL9, MRPS18A, MRPS18B, MRPS18C, MRPS23, MRPS6,
MRRF, MRTFB, MSL1, MSL2, MSMO1, MSRB3, MT1A, MT2A, MTA2, MTA3, MTAP, MTARC1, MTARC2, MTCH2, MTDH, MTF2, MTHFD1L, MTHFD2L, MTHFR, MTM1, MTMR10, MTMR14, MTMR3, MTMR4, MTOR,
MTPAP, MTX2, MUC13, MUL1, MUSK, MVK, MXD1, MXI1, MYBL1, MYBPC1, MYBPC3, MYC, MYH10, MYH9, MYL10, MYL12B, MYL4, MYLIP, MYLK, MYLK2, MYLK4, MYNN, MYO1C, MYO5C, MYOM3,
MYPOP, MYRIP, MYT1L, MZT2B, N4BP1, N4BP2, N4BP2L1, NAA10, NAA20, NAA25, NAA30, NAA40, NABP1, NAF1, NAGK, NAIF1, NALF1, NAMPT, NANOG, NANP, NAPEPLD, NARF, NAT1, NAT10, NAT2,
NAV1, NAV3, NAXE, NBAS, NBN, NBR1, NCALD, NCBP1, NCK2, NCKAP5L, NCOA1, NCOA3, NCOA4, NCOR2, NDC80, NDRG3, NDST3, NDUFA10, NDUFAF1, NDUFB10, NDUFB2, NDUFB3, NDUFB5, NDUFB7, NDUFC2,
NDUFS4, NDUFV1, NEAT1, NEB, NECAP1, NECTIN2, NEDD4, NEDD4L, NEDD9, NEK2, NEK6, NEK7, NELFA, NEMP1, NENF, NEURL1B, NFAT5, NFATC1, NFE2L1, NFE2L2, NFIB, NFIL3, NFIX, NFKB2, NFKBIZ,
NGLY1, NGRN, NHLRC4, NID1, NIF3L1, NINL, NIPBL, NKIRAS1, NLN, NLRC3, NLRC5, NMNAT2, NMT1, NMU, NNAT, NNMT, NOC3L, NOC4L, NOCT, NOL11, NOL8, NOLC1, NOM1, NOP2, NOP56,
NOTCH3, NOVA1, NPAT, NPC1, NPL, NPLOC4, NPNT, NPR3, NQO1, NR1D1, NR2C2, NR2F2, NR4A3, NR6A1, NRBF2, NRF1, NRG1, NRG4, NRIP1, NRP1, NSD2, NSFL1C, NSMCE2, NT5C2, NT5E,
NTMT2, NTSR2, NUDT1, NUDT18, NUDT5, NUF2, NUFIP2, NUP107, NUP205, NUP214, NUP54, NXF1, NXPH1, OAF, ODF2L, OGFOD2, OIT3, OLFML2A, OMA1, ONECUT3, OPA1, ORAI1, ORMDL3, OSBPL10, OSBPL11,
OSBPL1A, OSBPL3, OSBPL9, OSGIN2, OSR1, OTUD5, OTUD7B, OTULIN, OXNAD1, P2RX5, P2RX7, P2RY1, P3H2, PABPC1, PABPN1, PABPN1L, PACRG, PAFAH2, PAH, PAICS, PAIP2, PAK1, PAK3, PALB2, PALLD,
PALM, PALM2AKAP2, PALMD, PANK3, PANX3, PAPOLA, PAPPA2, PAQR3, PAQR9, PARD3, PARP11, PARP16, PARP9, PARVA, PATJ, PAX3, PBX1, PBX2, PCBP1, PCBP2, PCDH1, PCDH18, PCDH19, PCDH7, PCDHAC2,
PCED1B, PCGF5, PCK1, PCSK4, PDCL2, PDCL3, PDE1A, PDE3B, PDE4B, PDE4DIP, PDE6B, PDGFC, PDGFRA, PDHX, PDIA4, PDK4, PDLIM5, PDP2, PDS5A, PDSS1, PDZD2, PDZRN3, PECAM1, PECR, PEDS1,
PEMT, PER1, PET117, PEX1, PEX10, PEX11A, PEX19, PEX2, PEX26, PFKFB1, PFKP, PFN2, PGM2, PGPEP1, PGRMC2, PHB2, PHF12, PHF20, PHF23, PHF5A, PHKB, PHLDA1, PHLPP1, PHOX2B, PHTF2,
PHYH, PICALM, PIF1, PIGL, PIGP, PIGV, PIGW, PIK3AP1, PIK3C2B, PIK3CA, PIK3CG, PIK3R1, PIKFYVE, PIM3, PIP5K1B, PITPNM1, PITPNM2, PITRM1, PIWIL4, PJA1, PKD1L2, PKD1L3, PKD2L2, PKDCC, PKIG,
PKM, PKN3, PKNOX1, PLA2G15, PLA2G4B, PLA2G4F, PLA2R1, PLAAT1, PLAAT3, PLAC8, PLBD1, PLCB1, PLCB4, PLCE1, PLCG1, PLEK2, PLEKHA3, PLEKHA8, PLEKHG6, PLEKHH2, PLEKHM1, PLEKHM2, PLEKHM3, PLIN2, PLIN5,
PLPBP, PLPP3, PLSCR2, PLTP, PMCH, PMEPA1, PMFBP1, PMP22, PMPCB, PMS2, PNISR, PNPLA2, PNPLA6, PNRC1, POC1B, PODN, POFUT3, POLD4, POLE3, POLE4, POLQ, POLR1C, POLR1D, POLR1E, POLR1H,
POLR2H, POLR2J, POLR3B, POLR3F, POLR3GL, POLR3K, POMP, POMT1, PON2, POP4, POR, POU6F1, PPA1, PPARG, PPARGC1A, PPCDC, PPDPF, PPFIA4, PPID, PPIL1, PPIL6, PPM1A, PPM1G, PPM1H, PPM1L,
PPP1CB, PPP1R10, PPP1R1C, PPP1R3C, PPP1R3D, PPP1R3G, PPP1R9A, PPP1R9B, PPP2R1B, PPP2R2A, PPP2R2D, PPP2R5A, PPP4R1, PPP4R2, PPP4R3B, PPP6R2, PPP6R3, PPTC7, PRCC, PRDM1, PRDM11, PRDM13, PRDM2, PREB, PRELP,
PREX2, PRF1, PRG4, PRICKLE1, PRIM1, PRKAA1, PRKAG2, PRKAR2A, PRKAR2B, PRKCE, PRKCI, PRKCSH, PRKD2, PRKN, PRLR, PRNP, PROK1, PROK2, PRP4K, PRPF38B, PRPF40A, PRPF6, PRR13, PRR14, PRR16,
PRR3, PRR5, PRR5L, PRRT2, PRRX1, PRSS22, PRSS35, PRSS36, PSAP, PSAT1, PSEN2, PSENEN, PSMA5, PSMB10, PSMB3, PSMC1, PSMC2, PSMC5, PSMD9, PSME4, PSMF1, PTAR1, PTBP1, PTBP2, PTBP3,
PTEN, PTGFRN, PTGIS, PTGR2, PTGR3, PTGS1, PTK2B, PTMA, PTN, PTP4A2, PTPDC1, PTPN1, PTPN12, PTPRA, PTPRK, PTRH2, PTX3, PUM1, PUS10, PUS7L, PVT1, PWWP2B, PXDN, PXT1, PXYLP1,
PYGB, PYM1, QPCT, QPCTL, QSOX2, QTRT2, R3HDM1, RAB11B, RAB11FIP1, RAB11FIP5, RAB13, RAB20, RAB26, RAB31, RAB3C, RAB44, RAB5A, RAB7A, RAB8B, RABAC1, RABGAP1, RABGAP1L, RABGEF1, RABL3, RAC1,
RACK1, RAD1, RAD18, RAD50, RAD51B, RAF1, RALGAPA2, RALGDS, RAMP2, RANBP10, RANBP2, RANBP3, RANBP3L, RANGAP1, RAP1A, RAP2B, RAPGEF1, RAPGEF2, RARA, RARRES1, RASA3, RASGRF2, RASL11A, RASL11B, RASSF10,
RASSF2, RASSF8, RB1CC1, RBAK, RBBP8, RBFOX2, RBL2, RBM15, RBM33, RBM47, RBMS1, RBMS3, RBP7, RBPJ, RBPMS, RC3H1, RCAN1, RCBTB1, RCE1, RCL1, RCN1, RDH14, RDH16, RDH8, RDM1,
REEP3, REEP5, REST, RET, RETN, RETREG3, RETSAT, RFC1, RFESD, RFLNA, RFTN2, RGL1, RGMB, RGS14, RGS16, RHEB, RHEBL1, RHO, RHOB, RHOBTB1, RHOF, RHOT1, RHOU, RIGI, RILPL2,
RIN2, RIOK1, RIOK2, RIPK2, RIPPLY3, RMDN2, RMND1, RMND5A, RNASE13, RNASE4, RNASEH2A, RNASEL, RND1, RND3, RNF11, RNF114, RNF122, RNF125, RNF13, RNF144A, RNF144B, RNF185, RNF19A, RNF20, RNF222,
RNF24, RNF4, RNF7, RNFT1, RNGTT, RNLS, RNU12, ROBO1, ROCK2, ROR1, ROR2, RPIA, RPL18, RPL27, RPL28, RPL31, RPL34, RPL37, RPL4, RPL5, RPLP2, RPN1, RPRD1B, RPS14, RPS17,
RPS21, RPS29, RPS7, RPUSD4, RRAS, RRAS2, RREB1, RRM1, RRM2, RRP1, RRP9, RSBN1, RTKN2, RTL5, RTN3, RTN4RL1, RTN4RL2, RTTN, RUFY4, RUNX1, RUNX2, RUSC2, RWDD3, RYBP, S100A1,
S100A10, S100A11, S100A3, S1PR3, S1PR4, SACK1A, SACK1F, SAFB2, SAG, SALL2, SAMD4B, SAMD7, SAMD9L, SAP130, SARAF, SARDH, SARS2, SASH1, SBDS, SBK2, SBNO2, SCAMP1, SCAMP3, SCARA5, SCARB1,
SCARB2, SCD5, SCEL, SCGB1A1, SCLT1, SCMH1, SCN2A, SCO1, SCOC, SCP2, SCRT1, SDAD1, SDCCAG8, SDHA, SDHAF3, SEC14L2, SEC16B, SEC22A, SEC24B, SEC24D, SECISBP2L, SELENBP1, SELENOI, SELENOP, SEMA3A,
SEMA3C, SEMA3D, SEMA4F, SEMA5A, SEMA5B, SEMA6D, SENP2, SERBP1, SERF2, SERINC3, SERINC5, SERP2, SERPINE1, SERPINH1, SESN2, SESN3, SETD5, SF3B3, SFI1, SFMBT1, SFSWAP, SFT2D1, SFT2D3, SFTPB, SFXN1,
SGIP1, SGK2, SGMS1, SGMS2, SGO1, SGO2, SGTB, SH2D4A, SH3BGRL, SH3BP4, SH3GLB1, SH3GLB2, SH3PXD2A, SH3RF1, SH3TC1, SH3TC2, SHB, SHC1, SHH, SHISA4, SHISA5, SHOC2, SHPRH, SHQ1, SIK2,
SIK3, SIPA1L1, SIPA1L2, SIRT4, SIT1, SIX1, SKP1, SLC12A8, SLC14A2, SLC15A1, SLC16A1, SLC16A10, SLC16A11, SLC17A5, SLC18A1, SLC19A2, SLC1A3, SLC1A5, SLC20A1, SLC20A2, SLC22A1, SLC22A12, SLC22A14, SLC22A16, SLC22A2,
SLC22A20P, SLC22A23, SLC22A5, SLC24A4, SLC25A1, SLC25A13, SLC25A20, SLC25A25, SLC25A26, SLC25A30, SLC25A33, SLC25A5, SLC25A51, SLC26A11, SLC29A2, SLC29A4, SLC2A1, SLC2A13, SLC33A1, SLC34A2, SLC35A5, SLC35B1, SLC35E4, SLC35G1, SLC37A3,
SLC38A1, SLC38A2, SLC38A3, SLC38A4, SLC38A6, SLC39A1, SLC39A7, SLC3A2, SLC41A2, SLC44A1, SLC44A3, SLC45A1, SLC45A4, SLC46A2, SLC4A1, SLC52A1, SLC5A6, SLC5A7, SLC66A3, SLC6A6, SLC7A1, SLC7A10, SLC7A14, SLC8A1, SLC8B1,
SLCO2B1, SLF2, SLIT3, SLTM, SMAD2, SMAD6, SMARCAL1, SMARCB1, SMC1A, SMC5, SMCR8, SMG1, SMG5, SMG7, SMO, SMURF1, SMURF2, SMYD5, SNAP23, SNAP25, SNAP91, SNAPC3, SNAPIN, SNED1, SNHG10,
SNHG9, SNIP1, SNN, SNORA17A, SNORA65, SNORD104, SNORD111, SNORD73B, SNRNP27, SNRNP35, SNRPC, SNRPD3, SNTA1, SNTB2, SNX10, SNX12, SNX16, SNX18, SNX29, SNX30, SNX31, SNX7, SOCS1, SOD1, SOD3,
SON, SORBS1, SORBS2, SORCS2, SOX11, SOX2, SOX5, SP1, SP110, SP140, SP2, SP3, SP7, SPACA1, SPARC, SPATA18, SPATA22, SPATA4, SPATC1, SPATS2, SPDL1, SPEF1, SPG21, SPG7, SPICE1,
SPOCD1, SPOP, SPP1, SPR, SPRED2, SPRY2, SPRY4, SPSB2, SPTLC2, SPTY2D1, SQLE, SQSTM1, SRD5A1, SRD5A3, SREK1, SREK1IP1, SRGAP3, SRGN, SRL, SRP19, SRP72, SRPK2, SRRM1, SRSF3, SRSF4,
SRSF5, SRSF7, SRXN1, SSBP1, SSBP2, SSBP3, SSC4D, SSH1, SSPN, SSR3, SSTR4, ST3GAL1, ST6GALNAC2, STAG1, STAM2, STAMBP, STAMBPL1, STARD13, STARD3, STAT1, STAT4, STAT5A, STAU2, STEAP3, STIL,
STIM1, STK11, STK35, STK36, STK38, STK38L, STOML2, STRAP, STX11, STX16, STX18, STX1B, STX2, STX6, STX8, STYK1, STYXL1, SUCLG1, SUCNR1, SUFU, SUGP2, SUMF1, SUN3, SUPT3H, SURF2,
SVIL, SVOP, SYAP1, SYDE2, SYNE1, SYNE2, SYNGR1, SYNJ2, SYNJ2BP, SYNPO, SYNPO2, SYPL1, SYT12, SYT13, SYT2, SYVN1, TACC1, TACC3, TACO1, TAF11, TAF15, TAF1B, TAF9, TAFA2, TANC1,
TANGO6, TANK, TAOK3, TAPT1, TARBP2, TATDN2, TAX1BP1, TAX1BP3, TBC1D1, TBC1D13, TBC1D16, TBC1D31, TBC1D4, TBC1D9, TBCC, TBCD, TBK1, TBL1X, TBL1XR1, TBP, TBPL1, TBX18, TBXAS1, TCEANC, TCF4,
TCF7L1, TCF7L2, TCHP, TCN2, TCP11, TDRD5, TEAD4, TECPR1, TECTB, TEDDM1, TEF, TEKT2, TENM4, TERF2, TERF2IP, TES, TESMIN, TEX14, TFIP11, TFRC, TGFBR3, TGIF1, TGM2, THADA, THAP12,
THAP6, THBS1, THBS2, THEM4, THG1L, THRAP3, THUMPD3, TIA1, TIGD2, TIGD4, TIGD5, TIMCC, TIMM17A, TIMM22, TIMP3, TIMP4, TIPARP, TJAP1, TJP2, TKT, TKTL2, TLCD3B, TLE3, TLK1, TLL1,
TM2D1, TM9SF3, TM9SF4, TMBIM1, TMBIM4, TMCC1, TMCC3, TMCO4, TMED10, TMED2, TMEM106A, TMEM109, TMEM126B, TMEM129, TMEM131, TMEM134, TMEM135, TMEM138, TMEM140, TMEM143, TMEM170B, TMEM174, TMEM176A, TMEM177, TMEM178A,
TMEM179, TMEM184B, TMEM186, TMEM198, TMEM212, TMEM216, TMEM233, TMEM278, TMEM38B, TMEM39A, TMEM39B, TMEM43, TMEM44, TMEM45B, TMEM53, TMEM64, TMEM65, TMEM86A, TMEM87B, TMIGD1, TMOD3, TMPRSS11E, TMPRSS2, TMPRSS6, TMX3,
TNFAIP3, TNFAIP8, TNFRSF1A, TNFRSF1B, TNFRSF8, TNFSF13B, TNIK, TNKS, TNKS2, TNN, TNNT1, TNPO1, TNPO3, TNS1, TNS2, TNS3, TOB1, TOMM20, TOMM6, TOMM70, TONSL, TOP1, TOPBP1, TOR1B, TOX,
TOX4, TPD52, TPD52L2, TPM4, TPR, TPRA1, TPST1, TPT1, TRA2A, TRA2B, TRAF3IP2, TRAF6, TRAK1, TRAM2, TRAPPC5, TRIAP1, TRIB1, TRIB2, TRIB3, TRIM2, TRIM24, TRIM25, TRIM27, TRIM44, TRIM47,
TRIM6, TRIM7, TRIM71, TRIM8, TRIOBP, TRIT1, TRMT10A, TRPM3, TRPS1, TRPV1, TRPV3, TRUB2, TSC1, TSC22D2, TSEN2, TSEN54, TSLIG1, TSLIG3A, TSLIG3B, TSPAN12, TSPAN3, TSPAN33, TSSK1A, TSSK6, TTC33,
TTC39A, TTC39B, TTC9B, TTL, TTLL1, TTLL10, TTLL12, TTLL5, TTLL7, TTLL8, TTYH2, TUBA1C, TUBGCP3, TULP3, TULP4, TUT1, TUT7, TWF1, TWF2, TWIST1, TWIST2, TWSG1, TXNDC12, TYW1, UBA2,
UBAC2, UBAP1, UBB, UBC, UBD, UBE2C, UBE2F, UBE2K, UBE2Q1, UBE4A, UBL3, UBP1, UBQLN1, UBR4, UBXN7, UCHL1, UCHL5, UCP3, UFD1, UFSP2, UGT1A1, UHMK1, ULK1, ULK2, UMPS,
UNC119B, UNC45A, UNG, UPK3A, UPK3B, UQCRFS1, UQCRH, UQCRQ, UROC1, USP12, USP2, USP24, USP28, USP29, USP33, USP46, USP47, USP48, USP8, USP9X, USPL1, UTP3, UTP6, UTRN, UTS2R,
UVRAG, VAC14, VAMP8, VCPIP1, VEGFA, VGF, VGLL4, VIM, VKORC1L1, VMP1, VPS13B, VPS13D, VPS25, VPS26C, VPS29, VPS37A, VPS37B, VPS4A, VPS4B, VPS52, VPS72, VPS8, VRK1, VRK2, VSTM2L,
VTI1A, VWF, WAC, WASF1, WASF2, WASL, WDFY1, WDFY2, WDR1, WDR18, WDR25, WDR27, WDR36, WDR41, WDR43, WDR45, WDR5, WDR7, WDR75, WDR77, WDR86, WDR89, WDR91, WHAMM, WIPI2,
WIZ, WLS, WNT5B, WNT8B, WRNIP1, WWOX, WWTR1, XBP1, XCL1, XDH, XPC, XPNPEP1, XPO1, XRCC2, XRCC3, YARS2, YBX3, YDJC, YIPF6, YJU2, YME1L1, YPEL5, YWHAB, YWHAG, YWHAQ,
YWHAZ, ZAN, ZBTB10, ZBTB14, ZBTB16, ZBTB2, ZBTB20, ZBTB24, ZBTB34, ZBTB38, ZBTB39, ZBTB5, ZBTB7B, ZC3H12A, ZC3H12D, ZC3H4, ZC3H6, ZC3H7A, ZC3HAV1L, ZC3HC1, ZCCHC10, ZCCHC2, ZCRB1, ZCWPW1, ZDHHC1,
ZDHHC17, ZEB2, ZFAND2A, ZFAND3, ZFAND5, ZFAND6, ZFHX3, ZFP3, ZFP36, ZFP36L1, ZFP36L2, ZFP82, ZFR, ZFYVE1, ZFYVE19, ZFYVE21, ZFYVE28, ZHX1, ZKSCAN3, ZMAT5, ZMIZ1, ZMYND8, ZNF638, ZNHIT3, ZNRF1,
ZNRF2, ZNRF4, ZP2, ZRANB1, ZSCAN12, ZSWIM3, ZYG11B, ZYX, ZZZ3
